Organism: Homo sapiens
Source: miEAA, miRPathDB WikiPathways mature

microRNAs (180):
hsa-let-7a-3p, hsa-let-7a-5p, hsa-let-7b-3p, hsa-let-7b-5p, hsa-let-7c-5p, hsa-let-7d-5p, hsa-let-7f-1-3p, hsa-let-7f-2-3p, hsa-let-7g-5p, hsa-let-7i-5p, hsa-miR-1-5p, hsa-miR-103a-3p, hsa-miR-106a-5p, hsa-miR-106b-5p, hsa-miR-1185-1-3p, hsa-miR-1185-2-3p, hsa-miR-1225-3p, hsa-miR-1228-5p, hsa-miR-125a-5p, hsa-miR-125b-5p, hsa-miR-1278, hsa-miR-1297, hsa-miR-1298-5p, hsa-miR-1322, hsa-miR-138-5p,
hsa-miR-141-3p, hsa-miR-144-5p, hsa-miR-145-5p, hsa-miR-146a-5p, hsa-miR-148a-3p, hsa-miR-152-3p, hsa-miR-1537-5p, hsa-miR-154-5p, hsa-miR-155-5p, hsa-miR-15a-5p, hsa-miR-15b-5p, hsa-miR-16-1-3p, hsa-miR-16-2-3p, hsa-miR-16-5p, hsa-miR-17-5p, hsa-miR-181a-5p, hsa-miR-182-5p, hsa-miR-185-5p, hsa-miR-1908-5p, hsa-miR-1909-5p, hsa-miR-193a-3p, hsa-miR-193b-3p, hsa-miR-195-3p, hsa-miR-195-5p, hsa-miR-196a-5p,
hsa-miR-196b-5p, hsa-miR-19a-3p, hsa-miR-200a-3p, hsa-miR-200b-3p, hsa-miR-200c-3p, hsa-miR-202-3p, hsa-miR-203a-3p, hsa-miR-203a-5p, hsa-miR-205-5p, hsa-miR-206, hsa-miR-208a-3p, hsa-miR-208b-3p, hsa-miR-20a-5p, hsa-miR-20b-5p, hsa-miR-21-3p, hsa-miR-21-5p, hsa-miR-212-3p, hsa-miR-221-3p, hsa-miR-222-3p, hsa-miR-223-3p, hsa-miR-2392, hsa-miR-23b-3p, hsa-miR-24-3p, hsa-miR-26a-5p, hsa-miR-26b-5p,
hsa-miR-28-5p, hsa-miR-2861, hsa-miR-29a-3p, hsa-miR-29b-3p, hsa-miR-29c-3p, hsa-miR-300, hsa-miR-302a-3p, hsa-miR-30a-5p, hsa-miR-30c-5p, hsa-miR-3117-5p, hsa-miR-3138, hsa-miR-3141, hsa-miR-3145-5p, hsa-miR-3169, hsa-miR-323a-3p, hsa-miR-323a-5p, hsa-miR-33b-3p, hsa-miR-34a-3p, hsa-miR-34a-5p, hsa-miR-34b-3p, hsa-miR-34b-5p, hsa-miR-34c-5p, hsa-miR-3616-3p, hsa-miR-3617-5p, hsa-miR-365a-3p,
hsa-miR-3663-3p, hsa-miR-371a-3p, hsa-miR-376c-3p, hsa-miR-378a-3p, hsa-miR-424-5p, hsa-miR-4256, hsa-miR-429, hsa-miR-4465, hsa-miR-448, hsa-miR-449a, hsa-miR-449b-5p, hsa-miR-450b-3p, hsa-miR-4524a-5p, hsa-miR-4524b-5p, hsa-miR-4531, hsa-miR-4633-3p, hsa-miR-4643, hsa-miR-4652-5p, hsa-miR-4718, hsa-miR-4747-3p, hsa-miR-4750-3p, hsa-miR-4767, hsa-miR-4781-5p, hsa-miR-4803, hsa-miR-483-3p,
hsa-miR-491-3p, hsa-miR-491-5p, hsa-miR-494-3p, hsa-miR-497-5p, hsa-miR-4999-5p, hsa-miR-499a-5p, hsa-miR-503-5p, hsa-miR-504-5p, hsa-miR-512-5p, hsa-miR-513b-3p, hsa-miR-515-3p, hsa-miR-5191, hsa-miR-5197-5p, hsa-miR-519d-3p, hsa-miR-519e-3p, hsa-miR-541-5p, hsa-miR-556-3p, hsa-miR-5591-3p, hsa-miR-5682, hsa-miR-572, hsa-miR-582-5p, hsa-miR-605-5p, hsa-miR-6074, hsa-miR-6132, hsa-miR-622,
hsa-miR-624-5p, hsa-miR-638, hsa-miR-641, hsa-miR-646, hsa-miR-6500-5p, hsa-miR-660-5p, hsa-miR-663a, hsa-miR-6735-3p, hsa-miR-6787-5p, hsa-miR-6797-3p, hsa-miR-6802-5p, hsa-miR-6805-5p, hsa-miR-6836-5p, hsa-miR-6838-5p, hsa-miR-6874-5p, hsa-miR-708-5p, hsa-miR-7845-5p, hsa-miR-7855-5p, hsa-miR-7975, hsa-miR-888-5p, hsa-miR-891b, hsa-miR-892b, hsa-miR-92a-1-5p, hsa-miR-92a-3p, hsa-miR-95-3p,
hsa-miR-96-5p, hsa-miR-98-3p, hsa-miR-98-5p, hsa-miR-99a-3p, hsa-miR-99b-3p

microRNA set: DNA Damage Response
